GO term: cytoplasmic dynein complex
Species: Caenorhabditis elegans
Database: Gene Ontology annotations
Description: Any dynein complex with a homodimeric dynein heavy chain core that catalyzes movement along a microtubule. Cytoplasmic dynein complexes participate in many cytoplasmic transport activities in eukaryotes, such as mRNA localization, intermediate filament transport, nuclear envelope breakdown, apoptosis, transport of centrosomal proteins, mitotic spindle assembly, virus transport, kinetochore functions, and movement of signaling and spindle checkpoint proteins. Some complexes participate in intraflagellar transport. Subunits associated with the dynein heavy chain mediate association between dynein heavy chain and cargoes, and may include light chains and light intermediate chains.
Identifier: GO:0005868
Parent terms: is a dynein complex
Aspect: cellular component
Evidence codes: IBA biological aspect of ancestor; IDA direct assay; IEA electronic annotation

Genes annotated directly (4):
- xbx-1 (Cytoplasmic dynein 2 light intermediate chain 1): part of, IEA; IBA
- lis-1 (Lissencephaly-1 homolog): part of, IDA PMID:17922003
- dyrb-1 (Dynein light chain roadblock): part of, IEA; IBA
- dli-1 (Dynein light intermediate chain): part of, IEA; IBA

Genes annotated directly: part of, IBA (13):
- che-3 (Cytoplasmic dynein 2 heavy chain 1)
- dhc-1 (Dynein heavy chain, cytoplasmic)
- dlc-1 (Dynein light chain 1, cytoplasmic)
- dlc-2 (putative dynein light chain 2, cytoplasmic)
- dlc-3 (Dynein light chain)
- dlc-4 (Dynein light chain)
- dlc-5 (Dynein light chain)
- dlc-6 (Dynein light chain)
- dyci-1 (WD_REPEATS_REGION domain-containing protein)
- dylt-1 (DYnein Light chain (Tctex type))
- dylt-2 (Tctex1 domain-containing protein 2)
- dylt-3 (DYnein Light chain (Tctex type))
- wdr-60 (WD Repeat protein)
